SOX7
Mus musculus, Enrichr library JASPAR PWM Mouse 2025

Set type: genes with a predicted binding motif of a transcription factor near the promoter
Resource: https://jaspar.elixir.no/

Genes (2469):
Mto1, Hgd, Psma4, Bdkrb2, Rpusd3, Ccl28, Gsg1l2, Cpt1a, Slc4a1ap, Tcn2, Rab9b, Fdft1, Mrps2, Gpr83, Cln6, Prr11, Slc5a2, Bglap, PWWP4, OR4C46, Rnf144a, TRIM6-TRIM34, Rph3a, Ms4a3, Baalc,
Epyc, Dpep3, Sipa1, Nek5, Rrh, Ttc8, RBMXL3, C1ql3, Slc6a4, Spint4, Rara, Mucl3, Slc38a1, Rb1cc1, Odam, Arl11, Sec11c, Abhd18, Exd2, Iapp, Kncn, Ubr7, Fhdc1, Tmem38b, Hoxb3,
Cs, Mroh2b, Commd3, Wdr17, Clec9a, Dok5, Fabp6, Slc39a10, Hpn, Tmod3, Oas1b, Mageb16, Or10d3, Cd59a, Slc5a9, Ndufb1, Hint1, Fbxw10, Gucy2c, Ces1g, Bckdha, Or6c6, Nr5a2, Fyn, Snrpa1,
Mfn1, Serpinb6a, Kif3c, Ascc3, Mapk6, Stab1, Flg, Or52j3, Nicol1, Csrnp2, Marco, Nt5c3, Or11h6, Higd1c, Glipr2, Slc5a12, Esm1, Tada2a, Il1rapl1, Rnase9, Zmym1, Cst3, Dstn, Zbtb7a, Spmip5,
Teddm1a, Pzp2, Cnga2, Gfral, Serpina9, Hectd3, Hoxa6, Mettl23, Erh, Gipc3, LY6S, Eif5a2, Snrpn, Fbxl5, Brms1l, Kcnh8, Dnase1l3, Xpnpep1, Or6f1, Rnase1, Pcbd1, ZNF358, Ldhal6b, Clcf1, Pdgfra,
TAS2R1, Ptger2, Bbof1, Psd2, Slc4a3, Apex2, Slc8a1, Mtmr1, Klhl38, Klf7, Wdr77, Thoc5, Spart, Ubtfl1, Btn1a1, Ttc3, Gpr141, Siae, Traf7, Pcmt1, Cyp26c1, Glmn, Sppl2a, DEFB125, Xbp1,
Nupr1, Peli1, Magel2, Tmem214, C8a, Glipr1l1, Fgd1, Tslp, Ccdc159, Tmem35b, Ifng, Mbd3l1, Mapre2, Tmc1, Nmt1, Prkcb, Gkn2, Pou6f2, Or4c12, Actr5, Dus1l, Nlrp4e, Arsj, Foxj2, Bnipl,
ZNF420, Arap1, Spmip1, Elp6, Ankrd40cl, ZNF558, Spc25, B4galt7, Srfbp1, Lipm, Dync2li1, Umod, Arhgef2, Psmb3, Vdac2, CES3, Ifi211, Cks1b, Ankef1, OR14C36, Cldn4, Eif1ax, Prorp, Nans, Stmn3,
Crisp2, Iqcc, Sgms2, Mustn1, Or9k2, Cfap126, OR2A1, Adgra1, Pmfbp1, Zdhhc9, Ero1b, Ndufab1, Ppme1, Abca4, Tmem205, Rapsn, Aldh3b2, Mindy4, Septin10, Dtd1, Ints3, Birc2, Kmt5b, LPA, St7l,
Or4k15, Lce1m, Parp16, Spmip8, CYP4F12, Ccdc93, Fmr1nb, Nrep, Tubal3, Apcs, Tnnt3, Bmp3, Fbxl15, Klrc1, Slamf1, Spx, Ang, Hacd3, Pabir3, R3hdm4, Paip2b, Abcb11, Mgat5b, Edaradd, Fcmr,
Kif4-ps, Fibp, Fzr1, OR1A2, Mgst1, Atf3, Drd3, Apool, Stk4, Inava, Or4d1, Tmem167, Pou5f2, Rad21l, Csrp1, Clec5a, Timm21, Mrrf, Spata21, Tspan32, Zfp36, Pigg, Ndufs2, Tmem182, L3mbtl4,
Scaf1, Zscan29, Prkcq, PRR23B, Ube2e2, Mapk10, Hspbp1, Or8d2, Srp54a, Pasd1, Capsl, Nox1, Chrm2, Spon1, Svs3a, Ccn4, Sult1b1, Pakap, Gbp6, Pdss1, Srsf10, Pla2g6, Nkx2-5, Serpina7, Epgn,
Eif5, Stpg4, OR1I1, Sfxn1, Pmel, Jcad, Epha7, Ankub1, Tenm4, Tmem225, Amot, Cers1, Dnajc5b, Cfdp1, Or4n5, OR5P3, Chrnb3, Cby2, H2ap, Tm2d1, Cpt2, Kcnk13, Acvrl1, CD8B2, Rere,
Tmem174, Cdca2, Spata31g1, Mterf2, Galp, Slc25a27, SPIN2B, Vipr1, SIAH1, Pou3f1, Pigr, Or5b21, Txn2, Pwwp3b, Vwa2, Gramd4, Tomm40l, Or1d2, Gdi1, Aif1, Slc22a14, Eno1, Ankrd37, Lamtor2, SLCO6A1,
C1qtnf2, Odaph, Saal1, ZNG1F, Tafa2, Colgalt1, S100a9, ZNF597, Cryba1, Rrs1, Fcrl1, Ccdc116, Pcdhgb6, Neu4, Mpp3, Lin7c, Fsbp, Cpxcr1, OR5T3, Or52n2, Akr1d1, Rptn, ZNF292, Bpifb3, Tmem242,
Piga, Spata16, Arl6ip1, Spatc1, OR5M1, Scgb3a1, Yju2, Rnf216, Trim26, Rpl15, Tspan13, Slit3, Serpina5, Il36g, Ifit1bl2, Saxo1, Ctsc, Or2v2, Ccdc178, Pafah2, Rbm19, Ddo, Manea, Lrrn3, Odf1,
Cfap45, Ghrhr, Scarb2, Kcnab1, Arl6ip5, Nup210l, Tff1, Prss16, Lyzl4, Tnn, Cpox, Pcdhga3, Zmynd10, Cxcl12, Aadacl4, Mterf4, Cd160, Tspan33, Cxcl10, Otoa, Tex10, Ywhaz, Marveld1, Alx1, Kcnmb3,
OR2T5, Ambp, ZNF561, Tmem26, Or6c3, Crebzf, Gimd1, Actr1b, Xkr7, Pde7a, Ttll10, Apol7a, ZNF444, Syne4, Pde6a, VN1R4, Agtr1a, Mthfd1l, Adat2, Slc9b1, Tmem61, Inhca, Clec7a, Ldhc, Trappc5,
Snf8, Acbd7, ZNF25, Cdh9, Casp2, B9d1, OR14A2, Wnt2b, Ctif, Zmpste24, Yipf1, Ccl8, Vcl, Timd4, Guf1, Tmem115, Plaur, Chn1, Or8d1, GRAPL, Kcnj13, Fgfr4, Cstf2t, Lin28a, Acsl3,
Nup62, Spata46, F9, Noc3l, Sstr5, Tigit, Ankmy1, Lrig3, Ctnnbl1, Prss8, Kdf1, Dact1, Tmem236, Nprl3, Or6b3, Selplg, Lancl2, Col27a1, Dcx, Smpx, TAS2R60, Allc, Slc11a1, Nlrp9b, Rsu1,
Dido1, Cfap107, Grb14, Rtn1, Cnot3, Klrb1, Or4d2, Faim, Degs1, Cd300lg, Maip1, Apoc3, Pcdhgb2, Tmt1b, Pcdhga4, Fkbp11, Ctss, Pkd1l1, Ppp1r9a, Saxo2, Maged1, Slc24a5, Ccdc30, Zfp445, Pcdha10,
Apbb1ip, Bcar1, Pcsk1, Btf3l4, Msantd4, Fgf10, Ugt1a7c, Gtf2e1, Pgghg, Igf1, Cldn20, Rad9b, Olig1, Pcdhga1, Golph3l, Lats1, Chia1, Acp2, Spata13, Setdb2, Cntn6, Arhgap28, Tbcel, Glb1l3, Cela2a,
Tmprss11a, Mgp, Or5a1, Sccpdh, Tmprss7, Gstp1, Rhcg, Or2ag2, Cfi, Smarcad1, Slx9, Nopchap1, Oas2, Cngb3, Tpgs1, Wbp1, Btg4, Trappc6b, Rpap2, Aph1b, Dipk1c, MS4A6A, Epc1, Cyp7a1, Stom,
Il3, Aspscr1, Zfp212, Gpr171, DEFB130B, Hoxb1, Il12rb2, Pde6h, Trp53rkb, Zfp830, Or10a3, Fundc1, Prnp, Sem1, Prlr, Myef2, Fuca2, Mgam, Pfdn5, Or56a3, Pef1, Plekho2, Or6c2, Ccna1, Atp6v0d2,
Kctd11, Senp7, Rbm7, Gphb5, Msantd5, Nr1h3, Gpatch11, Rundc3a, Ccndbp1, ZNF160, Or5b12, Pcdhga5, Pnrc1, SLC25A52, Ddx18, Nudt2, ATP5MGL, Smc1b, Or6c70, Ddit4l, Tesk1, Prok2, Tas1r3, Nme7, Cacna2d4,
Ccnb3, Phldb2, Catsper4, Nfam1, Aldh1a1, Abl1, Pcdhga10, Sesn3, Tas2r146-ps1, Ddx56, Plppr1, Eid3, Zfp414, Or51i2, Borcs5, Myocd, Wdfy1, Capn8, Kdm4b, Zfpm1, Pkd1l3, Wscd1, Ribc2, Samsn1, TCP10L,
Itgav, Zfp541, Gpr137c, Shoc1, Or5d18, Nlrc4, Ago3, Etv3l, Qrich1, Parp9, Rbis, Pctp, Zbtb14, Cdkal1, Mtmr12, Meiob, Dnase2b, Atp11c, Polr1d, Bpi, H2ab2, Ky, Bmp15, Kyat1, Gmfb,
Tiam1, Nr2c2, Cpne4, Zscan21, Krt12, TNFAIP8L2-SCNM1, Arhgef7, Heatr3, Lamc3, Lrrc74a, Arhgap17, Obp2b, Arih2, Tlr7, ZNF34, Acot13, Calhm4, Marchf10, Ppp1cb, Or2w3, Vps11, Aspn, Ms4a2, Cd209b, Dspp,
OR52E6, Pim3, Lipf, Crisp3, Cdca3, Pcdhb7, Gpr52, H2bc11, Ppm1a, HLA-DMB, Plxna3, Chrng, Tmem248, Adam20, Elovl5, Pemt, Zscan18, Rxfp4, Or6c1, Metap1, Coq3, Pdia4, Stmnd1, Slc46a3, Plekhs1,
Rnase4, Neu3, Jade1, FTL, Naalad2, Arhgap29, OR2AK2, Milr1, Cbr3, A1cf, Sprr3, Galnt11, Pcgf2, Suco, Mrps24, Tgfbrap1, ZNF266, Or4d10, Ccdc126, Evx1, Pdcl3, Slamf9, Or2h1, Ogt, Psmd6,
Chrne, Capza1, Mroh1, Pyroxd1, Pmepa1, Ccdc90b, Akr1b10, Schip1, Dsg4, Slc12a3, Syne1, Enthd1, Or13d1, Trim38, Trex2, S100z, Csta1, Lcn9, OR4C45, Ptp4a1, Csf3r, Zfp691, Prrc1, Hapln2, Ppp1ca,
OR51V1, Slc22a13, Il7r, TAS2R13, Ppp4r3c1, Grn, Kctd2, Scn3a, Vwa5b1, OR56B4, Slpi, Cxcr2, Mrps9, Atp5pd, Rnf223, Mbl2, Plpp7, Atg4d, Meak7, Kpna2, Ccni, Upp1, Samd3, Pigo, Sh2d2a,
Zfp879, Or10g6, OR7G1, Abhd12b, Il22, Flad1, Alox5ap, Vstm4, Krtap11-1, Ubr1, Rbm4, Rpl28, Msantd3, Lrfn3, Clcn1, Capn12, Alpk3, Ovch2, Bend5, Lzts1, Rab3b, Usp18, Cdc123, Nudt14, Col4a1,
Tg, Pgk2, Or9g4, Suv39h2, Tekt1, Myo1a, Paqr3, Fpr2, Lasp1, Aqp4, St3gal3, Angptl3, Actl6a, Adrb2, Zfp473, Aqr, Mrpl53, Zbtb17, Cd200r1, Engase, Atg2a, Adipoq, Or6c74, Pgcka1, Acot9,
Clps, Or9q2, Tcf7l2, Gsdmc, Snx4, Wwp2, Ifna7, Fstl1, Usp5, Dnal4, Cttnbp2, Espnl, Frmpd3, Or1n1, Tor4a, Naaladl1, Hadhb, Rapgef6, Bbs9, Dysf, Golga3, Zswim1, Akap4, Cdc42ep2, Cimip6,
Ndufaf4, Alkbh8, Celf3, Fshr, Zfp467, Trim5, Ifne, Trhr, Gzmb, Dpep2, Ifit3, Ddah1, Ttr, Dsg3, Adamts15, Or56b1, Sar1a, Tnp1, Fbxw2, Ccrl2, SUPT20HL2, TAS2R10, Nkx2-6, Nlrp14, Bcl9l,
Or5d3, Akap12, Adck1, Il1b, Rnf128, Terf2, DEFB132, Mycl, Nrl, Klk6, Taar1, Klhl31, Tmem63c, B2m, Mrpl13, Eif4a3, Dnajc14, Unc119, Ifitm5, Ddx1, Klhl4, Wdr75, Spata31h1, OR2A4, Map4k5,
Ddx39a, Tceal9, Gp2, Hao1, Dcakd, Agap1, Prss53, Srsf4, Dusp18, Col4a2, Ldhd, Six5, CYP2C18, Spag11a, Pex16, Pagr1a, Pde2a, Sh3rf2, H1f3, CYP4F8, Slc45a2, Pik3c3, C3ar1, Cd247, Myo7a,
Awat1, Slc35f5, Hcrt, Or5al1, SPDYE21, Sdc1, Crot, Rictor, Ubd, Abcb8, Cdhr5, CMTM2, Phf20, Or6b1, Mcm3, Usp11, Acp3, Cd300c, Gin1, Fndc9, Pcsk7, Vtn, Pcdhga9, Stag3, G6pc3,
Mapk8, Jmjd6, B4gat1, Mrpl38, Or51q1, Colec12, Pcyt1b, Cdc16, Hsd17b12, Lysmd1, Mrps18c, Cd24a, Art3, Lipg, Armc3, Dgat2l6, Dmtf1, Fcer2a, Grb10, Pigh, Phf11, Tmbim1, Nhsl2, DEFB103B, Spaca6,
P2rx7, Soat2, Or10ad1, Prl, Abcb1b, Or2k2, Nlrp12, Nipsnap3a, Phc3, Ndufs7, Iqub, Gjd2, Ptpn6, Slc9a4, RBMY1D, Leprot, Inpp5d, Or52k2, OR5P2, Cldn9, Cntln, Elac1, Vldlr, Gpr65, Prdx1,
Lpgat1, Aldh8a1, Spast, Sh2d6, F12, Mid2, Scoc, Trip10, Dcaf1, Tbc1d21, Cacna1c, Ptprc, Ugt2a2, Gadl1, Il2, Tmem168, Lrrc3c, Nyx, Ubb, Slc36a4, Tmem250, Cmc4, Pam16, Slc16a4, Pex26,
Ntrk2, Vps72, Cfap69, Pla1a, Slamf7, Vamp1, Srrt, Or8b3, Dis3, Zfp697, Evi5l, Snapc1, Fnbp1l, Lpar4, Fmnl3, Med12, MUC3B, Rtp4, Tmem217b, SLC35E2B, Limd1, Or4f17, Or10j5, Tmod1, ZNF688,
Zfp14, Pot1a, Zbtb11, Ssr3, Gabrp, Phc1, Ocrl, KRTAP4-12, Tspan15, Slc36a1, Cdrt4, OR8H3, Hilpda, Vsnl1, Jarid2, D2hgdh, Pudp, Pld2, Tspan10, Mnd1, Or2l13, Oxct1, OR4A16, Kbtbd6, Sack1a,
Or6c65, Flywch1, Vwa5a, Psmd12, Vsig10l, LOC112694756, Nr2e3, Ermard, Mpeg1, Tlr6, Adgrb3, KRTAP4-5, CTAG1B, Prss2, Dcp2, Cdk20, Tex47, Gstm1, Lin7a, H2BC5, Nfib, Gal3st1, SPATA31F1, Dyrk4, Hagh,
Tram1l1, Stim2, Grm3, Ccdc3, Tlr1, Mrpl3, Dnajc5, Pias2, Gon7, Akap9, Ankrd34a, Gtpbp10, Fbxo44, Or11h7, Agtr2, Cpne2, Pex14, Trmu, Dact3, Cimip7, Ca14, Il1rap, Bcl2l12, KRTAP5-11, Oc90,
Wipf2, VN1R5, C4bp, Nudt5, KRTAP13-2, Cbr1, Ackr4, Sgo1, Eva1c, Dscam, Hc, Clrn3, OR10AG1, Or10z1, Lrrc17, Ddx27, Dlec1, Wfdc13, Atf7ip, Hoxa3, Acaca, Zfp536, Mpz, Snrpf, Ccdc34,
Nampt, Gal3st3, KIAA2012, H4C15, Amn1, Vps41, Mymk, Dlk1, Numbl, Fndc7, Cenpp, Tlr8, Cdk16, Pym1, Morn4, Cd74, Il17d, Cpa4, Hspa5, Stk24, Iqcj, Or4a47, Plk4, Rbm22, Pdia6,
Prkcsh, Cd209a, Cnnm3, Usp51, Ptrh2, Zfp329, Timmdc1, Or56a4, Filip1l, Mthfd2l, Mettl22, Calcrl, LOC107987479, Ccdc14, Pcdhb12, Gpr37, OR2AJ1, ZNF747, Matn1, Poln, Lalba, Pdhx, Matn2, Fcer1a, Hecw1,
Agbl2, Clcn6, Rnf19a, Coq2, Zmat4, Krtap27-1, Il1f10, Coa4, Cdc5l, Or4c15, Rbm47, Ahcy, Senp2, Gpnmb, Recql, Anxa10, Eno4, Dffa, KRTAP13-3, Angptl8, Serpinb9, ZNF233, TAS2R40, Il11ra1, Nppa,
Dusp12, Tm2d3, Or5k3, Helq, Rhot2, Zzz3, Pgap1, Rtl8c, Plppr2, Or10q1, Mthfsd, Hgfac, Erlin2, Atp6v1b1, HLA-DQB2, Zkscan4, Smco2, Cd96, Nom1, Dbh, Ppfia2, Or52r1, Sall3, Ect2l, Ggt6,
Shf, Sapcd1, Majin, Gpc2, Clec3a, Psma7, Mesp1, Ext1, Ckap5, Lyzl6, Nisch, Pcdhb6, ISOC2, NT5C1B-RDH14, Pitpnb, Pparg, Plcxd3, Spag6, Sco2, Kctd15, Dhcr24, Kat2b, Slc16a12, Dpt, Cavin4,
Sack1g, Sult2a1, Mrps14, Ugt1a6a, SSX4B, Klf17, Max, Or2a25, ZNF780A, Prss56, Wnk3, Emc2, Sf3a1, Rdh16, Prss54, Mrps15, Styx, Nme8, Cngb1, Ikzf2, Nupr2, Lamp1, Ptprh, Atg4a, Ercc3,
Cimip2c, Rgsl1, Or4b1, Entpd5, Rps16, Zscan20, Cyria, Ppm1f, Sell, Cxadr, Ergic2, Or1s2, Trim10, Tmem178b, Champ1, Mettl27, Dynlt4, Dlk2, Angel1, Tbce, Ptpmt1, Exosc10, Erich2, Galc, Or5d14,
Rxfp1, Spata17, Cacnb3, Dnmt3b, Akap14, Phaf1, Mrgprx1, Tmem208, Crybg2, Mtbp, Sox30, Acoxl, Pcdhb5, Entpd4, Tbata, Or52b6, Or51b4, Tmem207, Zwint, Gsk3b, Arf5, Cylc1, Csn1s1, Uso1, Specc1,
Veph1, Prdm4, Shc3, Arl9, Klkb1, INS, Mad2l1bp, Edn3, Sqor, Il13, Usp44, Zfp239, Cox5b, Clrn1, Haghl, Ybey, Cd79a, SLFN11, Defa6, Ttc9b, Pkd2l2, Lmtk2, ALPP, Casd1, Lrmda,
Irf6, Ear3, Dnah12, Rad51b, Rnf207, Musk, Llgl1, H2bc13, Tkt, Ube2u, Litafd, Lyrm2, Rgs20, Slc25a2, Cldn15, Wdr54, Sugt1, Alkbh3, Tent5b, Lhfpl3, Casp12, Spata4, Sh2d4b, Ubash3b, Cdkn1b,
Riox2, Cyp1a1, Igfbp6, Bub1b, Klhl40, Ckap2, Chac2, Gnat3, Krt5, Pcdhga6, Pla2g12a, Krtdap, Myo15b, SERPINB1, H2bc4, Pikfyve, Metap2, Sgce, Pappa, Smim10l1, Gpx7, Gpx6, Eipr1, Acot1, Csf2, Trim7,
Or52d1, Clu, Nme3, Ldlrad1, DEFB131B, Rbm4b, Mageb6-ps, Crb1, Was, Lrp10, Tnfsf9, Osbpl3, Slc6a15, Tex13d, AQP12B, Banf2, C2cd3, Zan, Hcst, Pcdhgb7, TCL1B, Msgn1, Sh2d1a, Tstd2, Tinagl1,
Txnl4a, Ndufb3, Olah, SLCO1A2, Fbxw20, Bicd2, Ccdc196, Zbtb34, Mis18a, Col17a1, Pm20d1, Nlrp10, Ipo5, Haus3, MS4A4E, Cfap73, Gatb, Zik1, Pigm, TAAR8, Ulk2, Agl, Spg21, Opn5, Crygs,
Hhla1, Tmem106b, Stard3, Tex35, Armcx6, Gripap1, Frk, Selenoi, Or5an1, Erich6b, Ngdn, Asb5, Eif4e2, Lnx2, Trim45, Mknk1, Klf6, Zfp354c, Spink14, Sgk3, Tnfrsf11b, Fbxo22, Tmem123, Hsd3b1, OR4C6,
Il1a, Aqp2, Or8u3, Flt4, CT45A10, Trim43b, Fsd2, Apoa4, Ptgir, Cd300lf, Zfp37, Casq1, Chrna1, Ptprcap, OR5K2, Drg2, Ttc39a, Psme2, Dmac2, Zfp90, Cct6b, Aar2, Pias1, Tln2, Ets1,
Selenbp1, Tmem252, Prkd2, Prox2, Mybpc3, Frem3, Pla2g4c, Prdm14, Gars1, Or5i1, Elfn1, Zfp692, Tubgcp4, Mageb18, Aldoc, Nxf3, Mylk3, Agxt2, Gsto2, Sfrp4, St6galnac1, Ipo8, Cops3, SPATA31A1, Chmp1b,
Pnlip, Aipl1, Sacs, Fbxo47, DCAF8L1, Kctd20, Rbbp5, Pex2, Zmynd15, SLCO1B1, Hrnr, Spaca1, Leng8, Nt5m, M6pr, Fubp1, Elp5, Rad51, Ffar1, Pdcd1lg2, Pbrm1, Fos, Abcg1, OR5K4, Ngly1,
Dglucy, Dipk2b, Mmab, Gsdma, Med18, Uba7, Nt5dc2, Dnaja4, Tas2r142-ps5, Otol1, Clec10a, Rbmxl1, Eif3j1, Tert, Mrpl36, Capza2, Cd1d1, Efl1, Tsbp1, Apip, Soat1, Oosp2, Xrcc4, SCGB1C2, Cela1,
Crabp1, Slc28a2, Krtap26-1, Vps29, Or2y1, Usp15, Tec, Eif4enif1, Pibf1, Dlst, Mrpl44, Crtc1, Serpinb11, Foxn4, Chit1, Asz1, Smim12, Ugt2a1, Spaar, Creb3l4, Smg9, Adgrf3, Cab39l, Glra2, Tsnaxip1,
Zc2hc1a, Zwilch, TCP11X1, Mageb2, Mmp12, Kctd17, Phtf2, Epcip, Edar, Mlf1, Pmpcb, Pla2g2c, Snd1, Brf2, Gje1, Actbl2, Marcks, Mgst2, Cxcl9, H1f1, OR7A17, Kcnj14, Atat1, Mllt10, Map3k15,
Nubp2, Ehf, Celsr3, Ube2v2, Or13a1, Havcr2, Gapvd1, Cstf2, Tmem60, Or6c75, Pcdhga8, Ciao3, Dhx40, Pkn2, As3mt, Or10x1, Nanog, Lancl1, Adap2, Tecrl, Srp19, Zfp46, CCL21, Ucma, Klk9,
Man2c1, Ddx52, SLC22A9, Rpl35, Dkk2, Kcnj15, Lekr1, Ppih, Jkamp, Dcstamp, Ascl4, Map2k2, Ccdc201, Lancl3, Dapl1, Myrfl, Capn10, Fjx1, TNFRSF10D, Lrig1, Nit2, Plekha6, OR10H2, Tnfrsf19, Dnajc6,
Pcdha9, Mrpl1, Usp7, Efcab14, Sucnr1, Mrps35, Tmc2, Rrp1b, LILRB5, Cep44, Larp4b, Dmac1, Ca2, Tcea1, Hif1an, Nhsl3, Lrrc58, Adcy10, Or51f1, Etv3, Naa40, Dguok, Tmem165, Psme1, Cpa1,
Magix, Pigp, Nppc, PRAMEF7, Nox3, Pxdn, Ctso, Smim9, Or8b4, Or4f6, Cdc14a, Cxcl17, Kcne3, Gpm6b, RBAK-RBAKDN, Gnl3, Csrp3, OR7E24, Fahd2a, METTL2B, Bpnt1, Rec114, Irak1, OR5H15, Fam114a2,
Dym, Zc2hc1b, Ces4a, Mageb5, Pcdha4, Gja8, Or10a2, Sarm1, Or2a14, OR8G3, Cd226, Adpgk, Cimip3, Lrrtm3, Hspa12a, Nudt21, Ube2a, Or10s1, Dtx1, Tusc3, Cct6a, Septin14, Nat8l, Slc68a1, Rmdn2,
Rab5b, Slc6a16, Hadha, Npsr1, Nxpe2, Vegfd, Pcdhb11, Ankrd40, Sohlh1, Pacrgl, Ruvbl1, Angptl1, KHDC1L, Ccnh, Kifc3, Rsph10b, Magea10, Pde7b, Galntl6, Cd55, Slc38a5, Krtap5-2, Gid8, Apol6, Ctns,
Mx1, Ms4a8a, Ccdc184, Cdc40, Vipr2, Myoz1, Prdx5, Arfgap1, Vipas39, Rpe65, Pdzk1, Gapdh, Mpzl2, Zpld1, Rab13, Brcc3, Aig1, Aldh7a1, Adhfe1, CYP2A7, Smpdl3a, Slc39a12, Edc4, Nxt2, Nabp1,
Abhd3, Phyhip, Casq2, Il36rn, Huwe1, Gpr87, Pnma8a, Cwc22, Col6a2, Trpv2, MIURF, Ncr1, Cacng1, Gprasp2, Ptgr2, Il17rc, Cabs1, Tmeff2, Otub2, Slc13a4, Stx18, Spmap2, Hnf1b, Slc22a12, Rbbp8,
Asic5, RNASET2, P2ry12, BUB1B-PAK6, RNASE7, Cox20, Kng1, Myh3, Nova1, OR7G3, TAS2R14, Slc26a1, Mgam2-ps, Ank3, Or51b6, ZNF429, Pear1, Idh3b, Nfatc2ip, Spink5, Ube2q2, Pck2, Potefam1, Fabp9, OR51C1,
Or52h1, Dnmt3l, C4a, Mcm6, Grin3b, Gpld1, Sirt4, Klk1, Ruvbl2, Tcaf1, Vezt, ZNF724, Tmem94, Zc4h2, Clec2d, Slc48a1, Csrp2, Or9i1, S1pr4, Bsph1, Unc79, Gls2, Slc9a7, Tubgcp5, Resf1,
Frmd7, OR4C16, Gpr15lg, Thsd8, ZNF510, Gngt1, Sall4, Inpp5f, Spmip10, Vwa3b, Xpo4, Adam12, Treml1, Acsf2, Akr1c6, Pter, CLDN34, Cfhr1, Gzmk, Lamc2, Aprt, Kctd18, Mns1, OR8G5, Trim2,
Ctps1, Ccdc157, Togaram1, Plaat3, Bbs5, Kmt5c, Pan3, Rbmx2, Sycp3, H2bc18, Glyr1, Calhm6, Gramd2b, Plin3, CES2, Colq, Ttc13, Trub1, Sema4f, ACSM2B, Ifngr2, Aco1, Tfeb, Wdr49, Ap1b1,
Slc6a20b, Igfbp1, Thsd7a, Cul9, Tmem275, Ostc, TMSB4Y, Hid1, Lrit3, Galr2, Pglyrp1, Spns1, Psmb10, Tlr3, Tgm4, Chrm1, OR7D4, Sipa1l3, Ca13, Noxred1, Efcab8, Pnkd, Diras1, Dusp29, Rflna,
Pinx1, Amhr2, Ido2, Crocc2, A1bg, Ccdc192, Cdk3, Ppy, Arl5b, FAM9B, CLEC4C, Slc39a2, Chpf2, Pde9a, Ms4a18, OR13F1, Mdfic2, Dnajb4, DYNLT2, Tph2, Or6c76, Chordc1, Actl9, SERPINA3, Tmem69,
Map3k13, Dixdc1, Abi3bp, Rnaseh1, OR4F29, Dyrk3, Itch, CALML5, Adh7, Acrv1, Styk1, Ckb, Atg14, Tmem223, Cdh12, Pecam1, Fam169a, Abhd16b, Tmem47, Aurkc, Dlgap1, Lmo4, Or8k1, Klhl28, Zbtb33,
Aim2, KRTAP4-3, Coasy, Ncapg, Ccdc172, Prr22, Anxa13, Or6n2, Rora, Chd7, Mrps26, Rps14, Slc12a1, Rab19, Or52a5, SLX1A, CYP21A2, BOLA2B, OR4C5, Hspa9, Rab1a, Nhlh2, Trabd, Trpv3, Spag16,
Prpf18, Thoc2, Nfatc4, Ints14, Mrpl23, Pcdhb4, OR5L1, Wdr64, ERVFRD-1, Polr1b, Clasp1, Unk, Rap2b, Cep57l1, Gbp5, Gstm2, Plppr5, Ivd, Acsbg1, Lgsn, Myh15, Ephx4, Adcy8, Eps15l1, Gk,
Paqr8, Ndc1, Npw, Heatr5b, Elp2, Nsfl1c, Tmem154, Ube2e3, Mrps18a, Havcr1, Dlx6, DGCR6L, Alyref, Rai2, Srprb, Ska1, Fgd6, Saa4, Cul2, SCGB2A1, Pank2, Tktl2, Pold4, Tm7sf2, Six6,
Tmem17, Ndfip1, Ddx39b, Sele, Or10g9, Efcab12, Slc25a17, Fuom, Pycard, Jchain, Arid5b, Zfp30, Cfap95, Pgm3, Ttc23, Or5v1, Exph5, Scaf8, Psph, Endog, Psmc3ip, SLFN12L, Spata6l, Tmt1a, OR5F1,
Gria1, UGT1A3, Xirp1, Slc17a7, Fbn2, Serinc3, Themis2, Rab27b, Nmral1, Tars2, Ndufs4, Chrna2, Tank, Ccdc158, Chd8, Rab8a, Gpr31, Sirpb1a, Kif24, Aptx, C1qtnf5, D630045J12Rik, Agxt, Hint3, Krtap16-1,
Hycc2, KIR2DL4, Foxi2, OR8S1, Dync2i2, Rnf26, Pcdha2, Ocm, Leap2, Taar2, OR8U1, Bcl2a1a, Or2b6, Fam98c, C1d, Cyth2, Dnase1l1, Ggt5, Or5b3, Lmod2, HBA2, Mrpl34, Pom121l12, Lcp2, Rnf2,
Spsb3, Acad10, Large2, Kctd4, Mcm7, Gpcpd1, ZNF483, Tmem35a, Sp7, Anxa3, Cbln1, Atp6v1h, Sdhc, Serinc1, Vsig10l2, Slc13a1, Tmem95, Elf5, Tmem232, Btg2, Cxcl3, Rcan1, Aoc1, Nrde2, Smn1,
Mfsd8, Rpl38, Adgrv1, Spop, Trmt11, Efhc2, Capn13, Sdhaf1, Atxn3, Aif1l, Dsg1a, Bnip3, Prx, Dand5, Gdf2, Ndfip2, Csgalnact1, Frrs1l, Wdr62, Cdk2ap1, Lpp, Mex3b, Or8k3, OR5J2, Slc6a6,
Chmp6, Eef1akmt1, UTP14C, Ms4a5, Herpud1, Scgb3a2, Slc2a4, Gpr180, Figla, Arhgef26, Ppp1r14d, Ttc39c, Psrc1, Ranbp10, OR5W2, Nutf2, Inpp5k, Or3a1, Ykt6, Sp8, Atp2b3, KRTAP10-11, Chst7, Gorasp2, Glipr1l2,
Fstl5, Slc13a2, Clasrp, GNG5B, Fbxo8, DEFB105B, Rtl9, Suclg1, Dera, Cep72, Tac4, Jmjd1c, Tmigd1, Pitrm1, Gabrg1, Glyatl3, OR2T7, Cr2, Top1, Hsd11b1, Ccdc24, Duox1, Tbc1d32, Ppdpf, Dcun1d1,
Psen1, Garin3, Zfp287, Smim30, Fbxo38, Gipc1, Lnpk, OR51T1, Med23, Myl12b, Zfp775, Sbsn, Sptlc3, Vit, Tbc1d22b, Notch1, Emc9, Emb, Dclre1c, Zbtb32, Syn2, Or5m9, Vcam1, Hdac9, Plppr3,
Hamp, Tex26, Or51a7, Macc1, Septin6, Or8b12, Mmp13, Or52n1, Atp8a2, Cwc25, SERPINB3, Ints4, Yes1, Mzb1, Gml, Crispld1, DEFB110, Os9, Or51f2, Emcn, Tenm2, Tdp2, Krtap4-1, Hspb6, Zbtb7b,
Hnrnpc, Mospd2, Ripor2, Zfp532, OR5T2, Rprd2, Pir, Sash1, DNAH7, Ak4, Eps8l1, Isca1, Gpr34, Pcdhgc4, Ppp1r9b, Cdh15, Emx2, Plscr1, Slc43a2, Tmem259, SERPINA1, Dnajb5, Nlrp1a, Or51e2, OR7G2,
Polg2, Tssk4, Omd, Elob, Lrrcc1, Pmp22, Jhy, Fmo4, Ctdsp2, Adam29, Txnip, Proser3, Lctl, Unc13c, OR5AC2, Or6k2, Or10g3, Plp2, Kdm6b, Or52b2, Ebag9, Prpsap2, H2al3, Tex38, RNF103-CHMP3,
Traf3ip2, Kcnj5, Bbs7, Diras2, Or52n4, Stmn2, Rab5a, SLC60A2, SPINK9, Rabl3, Ly6g6f, Otor, Mia, Tpte, Scn2a, Eci2, Gcsam, Cldn5, Hmgn5, Gng10, Ndufa9, Or10v1, Nfkbie, Pex11g, Tcf20, Gpr39,
Got1l1, Pabpc6, Lsm4, H2ac4, Mmp7, Il1r2, Gmpr, REG1B, Ercc6, CYP3A5, Spam1, Cyp19a1, Spcs3, OR8K5, Prickle2, HLA-DRB5, Kdm4c, Cdh4, Cdh19, Abca1, Dhx34, Ca6, OR4X2, Mical3, Snapc3,
Pif1, ZNF845, Lysmd2, Or4s2, Chst9, Tbcd, Usp40, Ccnyl1, Marveld2, Iqcf1, Pcdha5, Ccr1, Mettl9, Cdhr4, Slc36a3, CYP4F2, P4ha2
